RNAiScreen 20720539
Mus musculus, Enrichr library ESCAPE

Study: PMID:20720539
Set type: gene sets from embryonic stem cell studies: binding targets, perturbation responses, interactions and screen hits
Resource: http://www.maayanlab.net/ESCAPE/

Genes (43):
- Med7 (mediator complex subunit 7)
- Ezh2 (enhancer of zeste 2 polycomb repressive complex 2 subunit)
- Kat6a (K(lysine) acetyltransferase 6A)
- Ccnt2 (cyclin T2)
- Cbx7 (chromobox 7)
- Med6 (mediator complex subunit 6)
- Mbd3 (methyl-CpG binding domain protein 3)
- Stag2 (STAG2 cohesin complex component)
- Med12 (mediator complex subunit 12)
- Sap18 (Sin3A-associated polypeptide 18)
- Mbd2 (methyl-CpG binding domain protein 2)
- Chaf1a (chromatin assembly factor 1, subunit A)
- Suv39h2 (suppressor of variegation 3-9 2)
- Chaf1b (chromatin assembly factor 1, subunit B)
- Mbd4 (methyl-CpG binding domain protein 4)
- Nipbl (NIPBL cohesin loading factor)
- Smc3 (structural maintenance of chromosomes 3)
- Kdm4c (lysine (K)-specific demethylase 4C)
- Cbx8 (chromobox 8)
- Med17 (mediator complex subunit 17)
- Pou5f1 (POU domain, class 5, transcription factor 1)
- Esrrb (estrogen related receptor, beta)
- Nanog (Nanog homeobox)
- Med30 (mediator complex subunit 30)
- Med10 (mediator complex subunit 10)
- Setdb1 (SET domain, bifurcated 1)
- Med21 (mediator complex subunit 21)
- Med28 (mediator complex subunit 28)
- Kat7 (K(lysine) acetyltransferase 7)
- Ube2i (ubiquitin-conjugating enzyme E2I)
- Sox2 (SRY (sex determining region Y)-box 2)
- Smc1a (structural maintenance of chromosomes 1A)
- Med27 (mediator complex subunit 27)
- Ehmt1 (euchromatic histone methyltransferase 1)
- Cnot3 (CCR4-NOT transcription complex, subunit 3)
- Hdac3 (histone deacetylase 3)
- Med24 (mediator complex subunit 24)
- Sall4 (spalt like transcription factor 4)
- Med14 (mediator complex subunit 14)
- Sin3a (SIN3 transcription regulator family member A)
- Trim28 (tripartite motif-containing 28)
- Mbd3l1 (methyl-CpG binding domain protein 3-like 1)
- Med15 (mediator complex subunit 15)
